# Fragile X syndrome

Organism: Homo sapiens
Source: Orphanet rare diseases and associated genes

A rare genetic disease associated with mild to severe intellectual deficit that may be associated with behavioral disorders and characteristic physical features including a high forehead, prominent and large ears, hyperextensible finger joints, flat feet with pronation and, in adolescent and adult males, macroorchidism.

Associated genes (1):
- FMR1 (fragile X messenger ribonucleoprotein 1): disease-causing germline mutation(s) (loss of function), PMID:20301558

Identifier: ORPHA:908
Parent terms: is a Syndromic obesity; is a Multiple congenital anomalies/dysmorphic syndrome-intellectual disability; is a Rare disease with autism; is a Chromosomal anomaly with epilepsy as a major feature; is a Motor stereotypies; is a Genetic multiple congenital anomalies/dysmorphic syndrome-intellectual disability; is a Syndromic genetic disorder with strabismus; is a Syndromic disorder with strabismus
